Gene list: abnormality of the thoracic cavity
Species: Homo sapiens
Database: Harmonizome dataset HPO Gene-Disease Associations
Link: http://compbio.charite.de/hpoweb/showterm?id=HP:0045027
Set type: phenotype
Association: gene-phenotype associations by mapping disease genes to disease phenotypes
Measurement: association by data aggregation

Genes (20):
APOE, BCL2, BCL6, BIRC3, CYBA, CYBB, EWSR1, FOXP1, HLA-DRB1, IL6, LEMD3, MALT1, MIF, NCF1, NCF2, NCF4, PORCN, PTPN22, RHBDF2, WT1
